Organism: Homo sapiens
Source: miEAA, NPInter precursor

microRNAs (2):
hsa-mir-181d hsa-mir-181c

microRNA set: UBE2H
